microRNA set: SNX25
Species: Homo sapiens
Database: miEAA, miRTarBase mature

microRNAs (3):
hsa-miR-375-3p, hsa-miR-27a-3p, hsa-miR-27b-3p
